Phenotype: respiratory growth: decreased rate (acetate)
Species: Saccharomyces cerevisiae S288C
Database: Saccharomyces Genome Database phenotype annotations
Parent terms: is a respiratory growth: decreased rate

Genes whose perturbation gives this phenotype (1):
- CRD1 (cardiolipin synthase): null, classical genetics, nonfermentable carbon source, decreased growth and increased doubling time on acetate PMID:27941023
